# spindle pole centrosome

Organism: Xenopus laevis
Source: Gene Ontology annotations
Aspect: cellular component
Evidence codes: ISS sequence or structural similarity

A centrosome from which one pole of a mitotic or meiotic spindle is organized.

Genes annotated directly (2):
- nde1.S (nudE neurodevelopment protein 1 S homeolog): located in, ISS
- nde1.L (nudE neurodevelopment protein 1 L homeolog): located in, ISS

Identifier: GO:0031616
Parent terms: is a centrosome; part of spindle pole
